Set: glut4
Species: Homo sapiens
Database: Harmonizome dataset GeneRIF Biological Term Annotations
Set type: biological term
Association: gene-biological term associations from literature-supported statements describing functions of genes
Measurement: association by literature curation

Genes (61):
- AKT1 (AKT serine/threonine kinase 1)
- APPL1 (adaptor protein, phosphotyrosine interacting with PH domain and leucine zipper 1)
- BCAR3 (BCAR3 adaptor protein, NSP family member)
- CAMK2A (calcium/calmodulin dependent protein kinase II alpha)
- CAST (calpastatin)
- CD36 (CD36 molecule (CD36 blood group))
- CLTCL1 (clathrin heavy chain like 1)
- CRP (C-reactive protein)
- DENND4C (DENN domain containing 4C)
- EEA1 (early endosome antigen 1)
- GDI1 (GDP dissociation inhibitor 1)
- HDAC5 (histone deacetylase 5)
- HGF (hepatocyte growth factor)
- IGF1 (insulin like growth factor 1)
- INS (insulin)
- IRS1 (insulin receptor substrate 1)
- LEP (leptin)
- LNPEP (leucyl and cystinyl aminopeptidase)
- MAPK14 (mitogen-activated protein kinase 14)
- MEF2A (myocyte enhancer factor 2A)
- MEF2D (myocyte enhancer factor 2D)
- MIR223 (microRNA 223)
- MTM1 (myotubularin 1)
- MTOR (mechanistic target of rapamycin kinase)
- NFKB1 (nuclear factor kappa B subunit 1)
- NR1H4 (nuclear receptor subfamily 1 group H member 4)
- OPTN (optineurin)
- PDGFA (platelet derived growth factor subunit A)
- PDGFRB (platelet derived growth factor receptor beta)
- PID1 (phosphotyrosine interaction domain containing 1)
- PLAGL1 (PLAG1 like zinc finger 1)
- PPARG (peroxisome proliferator activated receptor gamma)
- PPARGC1A (PPARG coactivator 1 alpha)
- PRKAA2 (protein kinase AMP-activated catalytic subunit alpha 2)
- PRKAB1 (protein kinase AMP-activated non-catalytic subunit beta 1)
- PRKACA (protein kinase cAMP-activated catalytic subunit alpha)
- PRKCSH (PRKCSH beta subunit of glucosidase II)
- RAB10 (RAB10, member RAS oncogene family)
- RAB11A (RAB11A, member RAS oncogene family)
- RAB11FIP5 (RAB11 family interacting protein 5)
- RAB4B (RAB4B, member RAS oncogene family)
- RHOQ (ras homolog family member Q)
- RPS6KB1 (ribosomal protein S6 kinase B1)
- RTN2 (reticulon 2)
- SGK1 (serum/glucocorticoid regulated kinase 1)
- SLC16A4 (solute carrier family 16 member 4)
- SLC2A1 (solute carrier family 2 member 1)
- SLC2A12 (solute carrier family 2 member 12)
- SLC2A3 (solute carrier family 2 member 3)
- SLC2A4 (solute carrier family 2 member 4)
- SLC2A4RG (SLC2A4 regulator)
- SLC2A5 (solute carrier family 2 member 5)
- SNAR-E (small NF90 (ILF3) associated RNA E)
- SORT1 (sortilin 1)
- STEAP4 (STEAP4 metalloreductase)
- STXBP3 (syntaxin binding protein 3)
- TBC1D1 (TBC1 domain family member 1)
- TBC1D4 (TBC1 domain family member 4)
- TNF (tumor necrosis factor)
- UCP3 (uncoupling protein 3)
- VEGFA (vascular endothelial growth factor A)
